Organism: Homo sapiens
Source: TFLink, small- and large-scale evidence

Targets (432):
TMEM115 ANKS6 SEC24C GNG4 MEF2C CLPB DHRSX NFIX METTL13 USP31 WSB1 CIMAP1B ZFYVE1 XYLT2 AKT3 CARMIL2 ANKRD33 NUMA1 SERPINE1 PLEKHF2 CLSTN1 DDIT4 DAPK2 UBE2E2 OR8G1
HMX3 MKKS NFE2 KDM2A TULP2 UFD1 F2RL3 TAL1 CPNE2 PDLIM7 FASN ABRAXAS2 DYNC1I2 MUS81 CAP1 TBC1D25 SMPD3 UBE2O SCAMP5 DNAJB5 KHSRP UBAC1 CFAP107 HERC1 EPB41
LIN28A DRC1 CYREN OGDHL RNF32 CALM3 PNPLA1 USP20 LZTR1 CHAF1A SCYL3 SPAG7 KCNB1 RAB30 TUBA4A IFI16 SETD5 MICALL1 NSD1 C6orf89 B3GNT5 LLGL2 ENY2 ATF7IP2 SUCLA2
HES4 C1orf159 TBX6 UBE2E3 NOSIP C3orf86P MARCHF2 ARMH4 TYW2 COXFA4 SH3GL1 ZNF649 CDHR2 MAN2A2 ADCYAP1 SYP PPP2R3B DAZAP1 RIN3 PHF21A ANKRD65 CDH23 IQGAP2 GSPT1 SAMD9L
KCNMB2 AP2A2 GNL3L DOLPP1 CD22 ARIH1 PCSK6 RPH3AL RAB3GAP2 TRIM67 LSM10 TRPC7 GDF15 TPM4 PATZ1 SCG2 SNX12 UCKL1 PAFAH2 GFER MPND RANBP10 MSR1 CHD4 OTUD7A
TRIB3 C12orf43 IMPACT PPP5D1P KPNA4 HNRNPH1 SRSF4 AGPS PLAAT4 TMEM183A GPR158 UBA5 P2RX1 ERAP1 SLC7A5 LARS1 VPS29 TSLIG1 DAXX RAD9B ANKRD45 ADGRG3 MAST1 EHBP1L1 TBC1D17
C20orf202 CDK5 CHMP4B GTF2IRD1 PTP4A3 UTP11 TMEM233 ZC3H4 CCT6B FKBPL RAB29 FEM1A CXXC1 GSK3A RMND5A TCERG1 TXNDC15 TKT FAM53C VCL CFL1 RCC2 SLC6A13 ALDH1A2 XPO6
ST3GAL2 SUMO3 ARID4A KBTBD7 ZNF175 UBE2Q2 NFE2L2 SESN2 NFASC ZBED1 ZCCHC8 WDR82 SAT1 ST7 TMEM140 TMEM11 SNX19 MPV17L2 ACTG1 PANK4 TMEM268 DYNLT4 SETD4 HDAC6 DNAJB2
BIRC5 SCG3 MAP1LC3B2 EOGT DIXDC1 FBXO38 ARPC2 TRAC CALCOCO1 MYH9 SLC25A6 ADGRV1 CLP1 SLK TMEM161B SLC39A3 USP9X PPP1R15A AKR1E2 SLC67A1 SLC48A1 NUDT13 MAPK8IP2 ALG6 CANT1
TRIM29 PI16 UNC13A ASAP3 ADGRD1 AXDND1 GYPE AP2S1 OPLAH VEPH1 HEMGN TRAJ10 PKD1L2 TLR6 YPEL4 AK2 STAP2 AHI1 KCTD20 RFFL PRKCA KCNAB1 CBFA2T3 ART4 KCNH6
CDYL CHMP3 USF2 PRKAB1 UNK UBA6 CYB561 CYB5R4 CDK5RAP2 MEGF11 MAPK13 KCNH7 IFRD2 CALM1 TCEA2 BMAL1 H3-3A TLR1 INTS4 ZMYND8 ISG15 PPFIA4 IRF2BP2 GGT1 ADGRB3
H4C1 P4HB CNOT1 APOC2 NAPEPLD PPP4R4 KCNK1 SSBP4 ACP6 WDR4 CCRL2 NUPR1 NAGLU CORO7 NADK2 KRTAP2-3 GALE NDUFAB1 CALM2 C1orf174 CYB561D2 AP3B2 CABIN1 MAD2L1BP DHX40
LEMD2 MYO5B HTR5A TRAJ11 SOX6 CCDC174 NPRL2 BARHL1 CRADD WIPF1 UBE2F-SCLY HDGF MYCL NOXO1 TMEM164 LCOR TM9SF4 UBE3C KIF2A LHFPL4 CLCN3 PXT1 FARSA CTTN PTBP1
RBBP4 GRHL1 SVOP ADD1 LEPROTL1 ARHGAP25 ILK ST8SIA6 SH2D6 ZSCAN31 GTPBP2 PUM1 BABAM1 LYL1 ERI1 PPP6R1 LHX3 FLYWCH1 TMEM260 CAPG TRIM63 METTL3 IGF1R BEST1 CPXM2
GLRA1 NPPB BTBD19 STK40 SKIL ANTXR2 ZNF48 SLC4A2 CCDC88A ATP6V0A1 NUDCD3 NEUROD4 SLX4IP RAB7A FBXL19 MASP1 SULT2B1 ITGAM KPNB1 ZMAT1 TXNDC11 CLPX IL1R1 PTP4A2 TMEM14B
HM13 FAXDC2 IL23A HSPA9 DNAJA3 SPINK4 ITGA2B SPTAN1 PRR5 CASK TPGS1 AGER BOD1 HMBOX1 PTPN7 SLC9A6 VDAC2 AKT1S1 RNF130 LRBA SEPHS2 RALGDS SCRT1 INTS9 HPN
MTMR4 CEP95 MAPK11 STRIP1 TMEM144 CDCA3 KRTAP10-6 SUMO2 POPDC2 LTBP1 SFI1 C12orf76 ZAP70 DNHD1 SLC10A4 UBE2F TANC1 SFT2D2 FCHSD2 KRTAP2-4 PGP G0S2 TSNAXIP1 SCMH1 PLAU
CCDC124 GJE1 PCBP1 TTC33 CCDC126 SMARCA4 TMEM181

Transcription factor: ZNF584 (zinc finger protein 584)
